# metanephric epithelium development (GO:0072207)

Organism: Homo sapiens
Source: miEAA, GO Annotations indirect mature

microRNAs (181):
hsa-miR-100-3p, hsa-miR-1180-5p, hsa-miR-1207-5p, hsa-miR-1228-3p, hsa-miR-1236-3p, hsa-miR-1237-5p, hsa-miR-1252-5p, hsa-miR-125a-3p, hsa-miR-1266-3p, hsa-miR-1273h-5p, hsa-miR-1285-3p, hsa-miR-1292-3p, hsa-miR-1321, hsa-miR-1468-3p, hsa-miR-146b-5p, hsa-miR-149-3p, hsa-miR-150-5p, hsa-miR-155-3p, hsa-miR-15a-5p, hsa-miR-16-5p, hsa-miR-181a-2-3p, hsa-miR-1827, hsa-miR-192-5p, hsa-miR-193a-5p, hsa-miR-196a-3p,
hsa-miR-199a-5p, hsa-miR-199b-5p, hsa-miR-19a-3p, hsa-miR-19b-3p, hsa-miR-200c-3p, hsa-miR-21-5p, hsa-miR-2116-3p, hsa-miR-212-3p, hsa-miR-215-5p, hsa-miR-2276-5p, hsa-miR-2277-5p, hsa-miR-23a-5p, hsa-miR-23b-5p, hsa-miR-302b-5p, hsa-miR-302d-5p, hsa-miR-30b-3p, hsa-miR-3148, hsa-miR-3150b-3p, hsa-miR-3156-3p, hsa-miR-3184-5p, hsa-miR-3187-5p, hsa-miR-3200-5p, hsa-miR-335-5p, hsa-miR-340-3p, hsa-miR-345-5p,
hsa-miR-3613-3p, hsa-miR-3681-5p, hsa-miR-3685, hsa-miR-3689a-3p, hsa-miR-3689b-3p, hsa-miR-3689c, hsa-miR-3689d, hsa-miR-3691-5p, hsa-miR-3714, hsa-miR-371a-5p, hsa-miR-371b-5p, hsa-miR-372-5p, hsa-miR-373-5p, hsa-miR-378a-5p, hsa-miR-3929, hsa-miR-3934-5p, hsa-miR-423-5p, hsa-miR-4252, hsa-miR-4270, hsa-miR-4301, hsa-miR-4433b-3p, hsa-miR-4441, hsa-miR-4445-3p, hsa-miR-4478, hsa-miR-4488,
hsa-miR-451a, hsa-miR-4632-3p, hsa-miR-4637, hsa-miR-4649-3p, hsa-miR-4649-5p, hsa-miR-4685-5p, hsa-miR-4688, hsa-miR-4689, hsa-miR-4697-5p, hsa-miR-4698, hsa-miR-4710, hsa-miR-4713-5p, hsa-miR-4722-5p, hsa-miR-4728-5p, hsa-miR-4736, hsa-miR-4739, hsa-miR-4747-5p, hsa-miR-4755-3p, hsa-miR-4756-5p, hsa-miR-4763-3p, hsa-miR-4764-5p, hsa-miR-4784, hsa-miR-4793-3p, hsa-miR-485-5p, hsa-miR-486-3p,
hsa-miR-498-5p, hsa-miR-5003-5p, hsa-miR-5006-5p, hsa-miR-500b-3p, hsa-miR-508-5p, hsa-miR-5090, hsa-miR-5189-5p, hsa-miR-5196-5p, hsa-miR-532-3p, hsa-miR-548aj-5p, hsa-miR-548al, hsa-miR-548aw, hsa-miR-548f-5p, hsa-miR-548g-5p, hsa-miR-548x-5p, hsa-miR-570-3p, hsa-miR-612, hsa-miR-6134, hsa-miR-616-5p, hsa-miR-640, hsa-miR-642a-5p, hsa-miR-6512-3p, hsa-miR-661, hsa-miR-665, hsa-miR-6720-5p,
hsa-miR-6721-5p, hsa-miR-6729-5p, hsa-miR-6743-5p, hsa-miR-6747-3p, hsa-miR-6754-5p, hsa-miR-6775-5p, hsa-miR-6777-3p, hsa-miR-6779-5p, hsa-miR-6780a-5p, hsa-miR-6785-5p, hsa-miR-6790-3p, hsa-miR-6799-5p, hsa-miR-6805-5p, hsa-miR-6808-5p, hsa-miR-6815-5p, hsa-miR-6821-3p, hsa-miR-6827-3p, hsa-miR-6837-5p, hsa-miR-6843-3p, hsa-miR-6848-3p, hsa-miR-6849-3p, hsa-miR-6849-5p, hsa-miR-6851-5p, hsa-miR-6858-5p, hsa-miR-6860,
hsa-miR-6865-5p, hsa-miR-6871-5p, hsa-miR-6879-5p, hsa-miR-6883-5p, hsa-miR-6884-5p, hsa-miR-6886-5p, hsa-miR-6892-3p, hsa-miR-6893-5p, hsa-miR-7106-5p, hsa-miR-7113-5p, hsa-miR-7114-3p, hsa-miR-7150, hsa-miR-7152-5p, hsa-miR-7159-3p, hsa-miR-7160-5p, hsa-miR-744-5p, hsa-miR-764, hsa-miR-765, hsa-miR-766-3p, hsa-miR-766-5p, hsa-miR-7703, hsa-miR-7854-3p, hsa-miR-8068, hsa-miR-8485, hsa-miR-873-5p,
hsa-miR-877-3p, hsa-miR-891b, hsa-miR-93-5p, hsa-miR-939-3p, hsa-miR-940, hsa-miR-9500
